Organism: Homo sapiens
Source: Harmonizome dataset CTD Gene-Disease Associations
Set type: disease
Association: gene-disease associations by manual literature curation
Measurement: association by literature curation

Genes (64):
- PLAT (plasminogen activator, tissue type)
- L1CAM (L1 cell adhesion molecule)
- BCL2 (BCL2 apoptosis regulator)
- CASP3 (caspase 3)
- RELA (RELA proto-oncogene, NF-kB subunit)
- TNF (tumor necrosis factor)
- IL6 (interleukin 6)
- FAS (Fas cell surface death receptor)
- EGR1 (early growth response 1)
- BDNF (brain derived neurotrophic factor)
- CYP2C9 (cytochrome P450 family 2 subfamily C member 9)
- NR3C1 (nuclear receptor subfamily 3 group C member 1)
- IL1B (interleukin 1 beta)
- CYP3A5 (cytochrome P450 family 3 subfamily A member 5)
- ABCB1 (ATP binding cassette subfamily B member 1)
- IFNG (interferon gamma)
- NPY (neuropeptide Y)
- CYP3A4 (cytochrome P450 family 3 subfamily A member 4)
- ATF3 (activating transcription factor 3)
- ABCC1 (ATP binding cassette subfamily C member 1 (ABCC1 blood group))
- JUN (Jun proto-oncogene, AP-1 transcription factor subunit)
- ICAM1 (intercellular adhesion molecule 1)
- DUSP1 (dual specificity phosphatase 1)
- IL2 (interleukin 2)
- CXCL8 (C-X-C motif chemokine ligand 8)
- CASP8 (caspase 8)
- DDIT3 (DNA damage inducible transcript 3)
- VEGFA (vascular endothelial growth factor A)
- TP53 (tumor protein p53)
- GSK3B (glycogen synthase kinase 3 beta)
- CTNNB1 (catenin beta 1)
- CAT (catalase)
- BAX (BCL2 associated X, apoptosis regulator)
- PDE4B (phosphodiesterase 4B)
- BCL2L1 (BCL2 like 1)
- CDKN1B (cyclin dependent kinase inhibitor 1B)
- ITPR1 (inositol 1,4,5-trisphosphate receptor type 1)
- GSTP1 (glutathione S-transferase pi 1)
- VCAM1 (vascular cell adhesion molecule 1)
- CASP9 (caspase 9)
- CDKN1A (cyclin dependent kinase inhibitor 1A)
- CLU (clusterin)
- NFE2L2 (NFE2 like bZIP transcription factor 2)
- CYP2C8 (cytochrome P450 family 2 subfamily C member 8)
- AVP (arginine vasopressin)
- IL23A (interleukin 23 subunit alpha)
- SCD (stearoyl-CoA desaturase)
- DBH (dopamine beta-hydroxylase)
- CSF2 (colony stimulating factor 2)
- IL15 (interleukin 15)
- MAOA (monoamine oxidase A)
- PPP3CA (protein phosphatase 3 catalytic subunit alpha)
- SOD2 (superoxide dismutase 2)
- INS (insulin)
- TYMP (thymidine phosphorylase)
- PARP1 (poly(ADP-ribose) polymerase 1)
- NOS2 (nitric oxide synthase 2)
- NFKB2 (nuclear factor kappa B subunit 2)
- NFKB1 (nuclear factor kappa B subunit 1)
- TNFRSF10B (TNF receptor superfamily member 10b)
- NR3C2 (nuclear receptor subfamily 3 group C member 2)
- FOS (Fos proto-oncogene, AP-1 transcription factor subunit)
- CCL2 (C-C motif chemokine ligand 2)
- ABCC2 (ATP binding cassette subfamily C member 2)

Gene set: Aphasia
A language disorder that involves an acquired impairment of any laguage modality such as producting or comprehending spoken or written language. (Human Disease Ontology, DOID_0060046)
Link: http://ctdbase.org/detail.go?type=disease&acc=MESH:D001037
